Urea Cycle Disorders
Homo sapiens, Enrichr library MAGMA Drugs and Diseases

Set type: genes mapped to variants associated with a trait
Resource: https://github.com/nybell/drugsets/tree/main/DATA/GENESETS

Genes (14):
- BCL2 (BCL2 apoptosis regulator)
- HDAC1 (histone deacetylase 1)
- HDAC10 (histone deacetylase 10)
- HDAC11 (histone deacetylase 11)
- HDAC2 (histone deacetylase 2)
- HDAC3 (histone deacetylase 3)
- HDAC4 (histone deacetylase 4)
- HDAC5 (histone deacetylase 5)
- HDAC6 (histone deacetylase 6)
- HDAC7 (histone deacetylase 7)
- HDAC8 (histone deacetylase 8)
- HDAC9 (histone deacetylase 9)
- SMN1 (survival of motor neuron 1, telomeric)
- XRCC5 (X-ray repair cross complementing 5)
